Organism: Homo sapiens
Source: Harmonizome dataset CCLE Cell Line Gene CNV Profiles
Set type: cell line
Association: gene-cell line associations by copy number variation of gene across cell lines
Measurement: copy number variation by microarray

High copy number (228):
SFXN5, DLGAP2, PACSIN2, POLDIP3, A4GALT, ARFGAP3, CYB5R3, ATP5MGL, RNU12, MIR33A, TNFRSF13C, SHISA8, PHETA2, NAGA, NDUFA6, SMDT1, CERK, PPIP5K1, CCDC134, RRP7BP, CENPM, SMIM45, SEPTIN3, C22orf46P, PHF5A,
TOB2, PMM1, CSDC2, TEF, POLR3H, ACO2, SREBF2, SNU13, XRCC6, DESI1, TAS2R46, NFAM1, OGFRP1, WBP2NL, TBC1D22A, NOPCHAP1, CKMT1B, STRC, MEI1, ZC3H7B, TCF20, PI4KAP1, TMEM191B, FRMD8P1, LAS1L,
ZC3H12B, NOX5, RIMBP3, NDUFA6-DT, CYP2D6, CYP2D7, MIR1468, EDA2R, SERHL2, CATSPER2, CCZ1B, STARD8, YIPF6, AMER1, ASB12, MIR223, ZC4H2, HEPH, ARHGEF9, MTMR8, SPIN4, VSIG4, AR, OPHN1, KLF8,
TMEM191C, PRIMPOL, LINC01278, PI4KAP2, MSN, MIR891B, MIR892A, MIR891A, MIR888, MIR890, MIR892B, SLITRK2, SEZ6L, THOC5, MIR2114, MAMLD1, SPANXN1, SULT2B1, NRCAM, PNPLA4, SPANXN4, SPANXN2, SLITRK4, UBE2NL, MIR514A1,
EOLA1-DT, IDS, EOLA2-DT, FMR1, FMR1-AS1, FMR1NB, SPANXN3, MIR510, MIR506, MIR508, MIR507, MIR509-3, MIR509-1, MIR509-2, MIR514B, EOLA2, MIR548I4, MAGEA11, MTM1, EOLA1, TMEM185A, MTMR1, AFF2, IGSF9B, CD99L2,
HMGB3, MIR4330, MAGEA8, SERHL, VMA21, GPR50, PRRG3, FATE1, CNGA2, MIR452, MAGEA4, GABRE, MAGEA5P, MIR105-2, MIR767, MIR105-1, CCNQ, DUSP9, SLC6A8, PNCK, MAGEA10, LOC100533997, MAGEA12, MAGEA3, MAGEA6,
CSAG1, CETN2, PNMA5, PNMA3, SSR4, PLXNB3, IDH3G, SRPK3, PDZD4, BCAP31, ABCD1, L1CAM, BGN, OPN1MW2, OPN1MW, IPO7, PASD1, MIR514A2, MIR514A3, GABRQ, NSDHL, RENBP, NAA10, AVPR2, TMEM187,
MIR3202-1, MIR3202-2, HCFC1, ATP2B3, OPN1LW, MIR718, IRAK1, TEX28, TKTL1, KRTAP4-7, GABRA3, ZFP92, MAGEA1, ZNF275, HAUS7, ZDHHC14, ARHGAP4, BRCC3, CMC4, FUNDC2, MTCP1, MECP2, FAM3A, TMLHE, TREX2,
ZNF185, RAB39B, CLIC2, RPL10, SNORA70, G6PD, IKBKG, SMIM9, F8, DNASE1L1, TAFAZZIN, ATP6AP1, FAM50A, GDI1, SLC10A3, CTAG2, LAGE3, PLXNA3, UBL4A, EMD, FLNA, DKC1, SNORA36A, MIR664B, GAB3,
SNORA56, VBP1, MPP1

Low copy number (149):
DRC3, ZNF81, ABCB7, DRC1, CXXC1P1, TCAF1, LOC154761, CTAGE15, CACUL1, SNX27, STK33, NHS, FYB2, CTPS2, LRRC8E, MAP2K7, EVC, CFAP99, GALNT2, NUBP2, IGFALS, SPSB3, TRPS1, TFDP2, VCX,
NME3, EME2, MRPS34, SRPX, SUSD4, NIFK-AS1, ST18, LOC440704, AURKAP1, PRKDC, MAPK8IP3, PROKR1, NHSL2, AIG1, RAB3GAP2, LINC01192, TRDN, FAM157A, NBEAL2, PAPSS1, CTAGE6, MTMR7, OSBPL6, CNTN3, SLC9A9,
SUCLG2, EYA4, MIR4767, RPRD1A, FBXW10, TVP23B, TAS2R60, TAS2R41, KCNN2, MIR5692A1, HLA-DRB5, OR8U8, PDIA4, ARL15, SHROOM4, PCDH11X, SETMAR, SUMF1, ADAMTS6, FRMD4B, TRIO, OXA1L, CWC27, TCAF2, PLD6,
COPS3, EXO5, NOS3, FLCN, MED9, RASD1, TECTA, ZFP69, BCAS1, MPRIP, MIR33B, SREBF1, SMCR5, TOM1L2, MIEF2, SMCR8, ALKBH5, LLGL1, FLII, STS, NT5M, CYFIP1, ACTN2, RORA, SHMT1,
DEPDC4, TOP3A, SCYL2, PRR5-ARHGAP8, TRMT61A, CKB, BAG5, COA8, EIF5, SNORA28, ANKRD9, MIR4309, AK5, ZFYVE21, XRCC3, KLC1, RD3L, BLTP3B, TNFAIP2, LINC00605, CCZ1, ATP5MJ, CERS6, MOK, CINP,
ZNF839, PPP1R13B-DT, PPP1R13B, PUDP, PPP2R5C, EXOC3L4, ATPAF2, TDRD9, DRG2, MYO15A, ACTR6, MRGPRX1, MARK3, TNFRSF13B, WDR20, HSP90AA1, EPHA1-AS1, TECPR2, MIR203A, MIR203B, ASPG, KIF26A, GOLGA2P5, MIR1827

Gene set: SNUC5
cell line derived from large_intestine (Cancer Cell Line Encyclopedia)
